SRSF1 (serine and arginine rich splicing factor 1) (part 2 of 4)
Homo sapiens, GTRD 20.06

Method: at least one ChIP-seq meta-cluster of the factor in the promoter, -1000 to +100 bp from the transcription start site

Bound genes, continued:
CPD, HTATSF1, CRAT, NDUFB10, MIR6126, ENSG00000217862, CFAP298, SERPINB9, AMDHD1, FAM162A, HERC1, NEU1, ZNF674-AS1, NMRAL1, SLC11A1, AC145285.3, B3GNT2, BAG2, PLBD2, HECTD4, RAB37, ZNF653, SHPRH, CCDC9B, MMACHC,
PRR14L, SLC36A4, AC008443.4, ZSCAN30, C6orf136, ZGRF1, LOC124903629, DGCR2, ACP1, SBF2, NISCH, TTL, ANKRD27, SECTM1, ABHD6, SLC33A1, USP34-DT, LIME1, PPM1A, POLDIP2, FAM120C, CCNT1, B3GNT3, RNU6-1, AL023881.1,
SCYL3, GOSR2, MACO1, METTL18, KCNIP2, P2RX5, FANCD2, DTD1, SKIC3, KRABD3, HAAO, AC004156.1, CCZ1B, TLE3, CENPBD1P, AC026691.1, ZFP1, ITGB4, VPS16, TUBA1A, ZNF200, ABCC10, GFRA2, SNHG7, ENSG00000242759,
RNF26, FOXJ3, TTI2, GSDMA, FOSL2, TAB3, MRPL16, ENSG00000230641, YWHAB, GPATCH2, AL354836.1, HDDC3, ENSG00000274322, ZNF780A, NEK11, SMIM14-DT, VAMP3, STX16, IRS1, ITPR1, MAU2, TAX1BP1-AS1, MED13L, CTNNB1, ZIK1,
ENSG00000255921, ZNF790-AS1, GAMT, SERINC1, DNAJC19, DOLK, SCARB1, CCDC148, FHL2, ENSG00000231304, EXOSC7, RNF14, ANKS6, ENSG00000242242, DLX2, TPI1, FBN2, NOL3, ICE1, RBM48, CA14, PPP2CB, PROC, CCT6P1, SLC4A2,
H4C1, ENSG00000279692, SLC35B4, ITGB3, ZHX3, MIR2113HG, SLC25A39P2, RIT1, SRD5A3, UBE2F, SNUPN, PRKACB, FARS2, H4C4, NDUFS2, SNORD24, DHCR24, MPV17L, UAP1, FOXO3, ELANE, SLC44A3, LAPTM4B, CDPF1, MRPS6,
NAALADL2, LRRC20, PEX19, RPL19, PCGF2, FUOM, SCG2, SNORD32A, ARHGAP11B-DT, ENSG00000200084, ZNF263, ENSG00000280417, ASCC3, RPL27, YWHAQ, ENSG00000267140, B3GALT6, SND1, KCTD8, ATF7-NPFF, SYVN1, ENSG00000233656, ENSG00000260714, PIANP, RPS6KB2,
CPTP, HNRNPR, TCF3, SPMIP5, TSR1, H2BC11, MIDEAS, RICTOR, PPP1R3B, RNF121, XPO7, AP005432.2, PDE2A, FHIT, ATP5MC1, PAWR, PACRG, SEC24A, SLC66A1, EEIG1, CPSF2, ZCCHC2, ZNF566-AS1, NSFL1C, ENSG00000265257,
BCL2L12, THBS4, AC079610.1, CMTM3, LGALS8, L1CAM-AS1, RO60, MIR6090, TMEM222, MAPKAPK5, LCORL, CMTR2, MIR1260B, AMZ2P1, CLDN1, ARHGEF26-AS1, CENPA, PDXP, KIAA1328, CHRNB1, LINC00662, ENSG00000237753, RN7SL621P, AHSG, CKAP5,
IDS, DHODH, NUP85, SMTNL2, MIR7845, TTC39B, ENSG00000224616, SPAG8, PPARA, JSRP1, ENSG00000279865, SMAD5, MIR574, LINC02965, TRIM44, EML2, NME6, AGTR1, ARGLU1, ZNF367, ZNF750, HIPK3, CXXC5, HCRTR1, CEP41,
MIR138-2, STX16-NPEPL1, AC017104.3, AF124730.1, ARHGAP45, NEO1, ENSG00000267858, AC005921.2, ATG4D, SH3PXD2A, EP300, CHLSN, MED27, CKAP2, TUBGCP4, ENSG00000273154, CTXND1, NDUFA8, FBXW8, TNS1, RDM1P5, DYNC1LI2-DT, POMK, SAMD8, B2M,
HGFAC, ENSG00000269921, GANAB, P3H4, MOCS2-DT, ENSG00000227959, ENPP3, ABL2, RNASEK, ENSG00000231294, RAD18, AL353708.1, NARF, BCAR3, NBPF1, DRC9, TAF4B, SMARCE1, ZNF70, RPGRIP1L, JUNB, AL157904.1, FAM43A, ZC2HC1C, ARHGEF17-AS1,
UBE2M, NF1, TTC14-DT, MACROD1, ENSG00000124593, FEM1B, MRPL34, EED, SLC16A2, ZNF704, SRP54, CASC11, PPCDC, USP28, MTMR9LP, USP18, STRIP1, TTC6, MIR7111, SRP19, CNIH4, PDCD10, CFAP299, ENSG00000283590, UBE2Z,
NPLOC4, TIPIN, SDF2, ZNF385A, GRINA, MTLN, BAIAP3, ZBTB42, ITGAM, NAV1, MYL5, ENSG00000279859, NACA, ENSG00000156273, POMZP3, PFDN6, ANK1, ULK4, NEURL1B, ASPDH, SNN, CDK10, RAB24, MTX2, RPLP2,
MIR153-1, GNB1L, FOXP1, HDAC10, TTC38, ENSG00000279579, CLIP2, LBHD1, LRRC9, USP8, WIPI1, CNBD2, RNA5SP463, ENSG00000186854, PSKH1, ENSG00000259353, ENSG00000277142, C1QTNF1, EWSR1, PPP1R14B-AS1, ENSG00000186301, LSM14A, LINC01833, NOCT, TTC9-DT,
P2RX6, AC025262.1, PMPCB, CDK5RAP3, AC005785.1, ELK3, RUVBL1, ELP4, SMAD1, SORD, ENSG00000215838, AC008115.1, SLC18B1, CKS2, POLR3D, IGFBP2, STK26, AC005759.1, LZTFL1, ENSG00000272556, ZNF85, ENSG00000186448, RPL21P14, SMIM47, VPS28,
Z92544.2, THEMIS2, AL049874.3, HCFC1-AS1, TSLIG1, AC053503.5, NADK, TPM3, LOC107986277, TMEM87A, ZNF133, MFN2, ANTXR1, TMEM177, VEGFA, XRRA1, ZNF767P, SHROOM1, RBM39, SPART, ENSG00000250644, LAD1, CEP164, ZNF101, AC067930.3,
MORN5, ENSG00000260729, ENSG00000223799, SLC25A32, SSTR5-AS1, ANGPTL8, LRP1-AS, SURF4, IMPDH2, ILF3, SMIM20, LINC02870, DCAF5, PKHD1L1, AC012313.9, MBOAT7, ABTB2, TIMM13, CALML4, ITPRIPL1, ZMAT5, TRIR, FBRSL1, AC004771.4, TOX3,
PLK2, PUS7L, GORAB, SPNS1, GLIS2, IFT122, ENSG00000255730, LOC105377134, CARMIL3, ZNF582, ITGB1-DT, APH1A, MT-TA, DPH5-DT, MYH7B, ASCC2, ENSG00000270136, ASAP1, RNASEH2C, ZFR, KDM1A, SNRPD3, RRAD, HSPH1, H2AC25,
TBCC, PHB1, NOL8, TMEM198B, SAMD12, SLC39A11, SLC35A3, SH3BP5, PRDM10-DT, TEX9, ENSG00000268790, UTP11, CD2BP2, AC112236.2, GSTO1, GDF5, BHLHE40, EPM2A-DT, LRBA, MILIP, AC003102.1, NFIX, SCARB2, EXOC1, BKGD,
ARMC5, ASAH2B, CLCC1, PIP4K2B, TTC12-DT, ACTB, UBN2, DCP1A, B3GNT8, RAP2B, SGCE, WHSC1L2P, ENSG00000253695, KNTC1, DLX6, GNB1, MIR22HG, HAUS6, HCAR1, PGAM1, COX6A1, NOVA1-DT, ANGEL1, RASL10A, SDC3,
STAG1-DT, PAPOLG, SSB, COBL, AL356019.1, EMG1, SAMD3, ELL3, PTPRD, PHF19, WNT5B, ENSG00000259319, MAP1A, IVNS1ABP, HNF4A, RAP1GAP2, PRELID1, CST13P, AP2A1, ENSG00000218226, PARP12, KEAP1, MOGAT1, B3GALT4, TNS2-AS1,
ZNF436-AS1, FBXL2, NNT, ZNF600, COL18A1, MOCS3, RPS10-NUDT3, CMIP, CHD1L, PPP1R37, AC010198.1, ATP1B1, ENSG00000261054, ZNF207, ALKBH6, CASK, PKD2, SNX7, SHMT1, ATP2B2, AC010913.1, ALCAM, LOC101927687, ENSG00000279491, BCS1L,
CABYR, ENSG00000283251, LRP8, PITPNM2, FZR1, CHMP4B, SLC1A5, MIR4487, MAP3K11, BCAT2, KCNJ2-AS1, ENSG00000268401, DONSON, MAZ, ZNF35, AP2S1, AIFM1, BCRP8, OASL2P, ALG10B, ING1, DPH3, ENSG00000272438, TBCB, DBT,
IKBIP, HCCS-DT, GLCCI1, HCG25, TMEM150A, LDB1, WDR25, RMDN1, SARNP, ARB2A, AKR1D1, CSRNP2, CTBP1, COL2A1, CD151, HDGFL2, HDAC5, NUDCD2, ZNF391, ENSG00000270435, RPS3A, MRPL36, AC012306.2, FAM168B, ENSG00000278909,
IGFALS, ZFP90, BYSL, GRASLND, ENSG00000225138, GNE, UNKL, AL023803.3, TMEM223, ENSG00000226419, RPS24, TEX10, TMEM266, CHMP2A, ENSG00000228624, ITGBL1, TIMELESS, CCDC51, ENSG00000227713, IQSEC1, TRPM2, RDH5, PRKAB1-AS1, SLC66A3, CDK12,
VAC14, ABHD18, PQBP1, ADAM10, SPIRE2, DLX1, IFT172, STK16, ENSG00000228616, ENSG00000249085, PLEKHJ1, ENSG00000176124, CCM2, RERE, LCLAT1, SYDE1, ORAI1, NUP50-DT, PNPLA4, ENSG00000273674, CDC42EP1, RCC2, GORASP1, IL17D, FAM13B,
FBXO33, AL157813.1, RFXANK, TNRC6A, ODF2, ENSG00000283263, GCA, LINC01273, SCAF1, SLC25A27, SLC60A1, PMS2P4, TSC22D1, AP2B1, AC104187.1, MDH1, POM121C, OAF, PYCR3, TADA1, AC099508.1, GTPBP8, ARMC1, QTRT1, CMPK2,
MBP, SNORD56, RRP15, EFCAB13, ENSG00000272894, CENPO, ASXL1, SSH3, AC005696.2, ATP6V0E1, PTK6, ZSCAN29, TTLL9, ENSG00000232352, PIGW, MYH10, GOSR1, NEBL, EPHX2, ENSG00000272869, C8orf33, PRSS3P3, ENSG00000225446, STXBP2, ICA1,
ERH, ZNF436, CHODL, ATP6V1A, TAPBPL, MYC, IRF9, AL138831.1, ACACB, MYEF2, DOCK5, ENSG00000231878, WDR45, CCDC14, EPN1, ZNF724, TSPOAP1, STAT3, ADGRE2, MTCH1, ROMO1, CFAP61, RHOBTB3, LINC01716, SUGT1,
ISCU, RPL23AP82, TRIM7, CARF, CUL7, STX18, SRD5A3-AS1, RPS13, CDO1, CHCHD7, ENSG00000273025, PXN-AS1, SNTB1, TP53TG1, TCTA, AC068580.1, SNORD3J, HSPA8, NAGS, RIC8B, TMEM167B-DT, UBE4B, CYCS, GORASP2, FER,
SLC12A9, PSME4, GLYAT, THUMPD1, ZNF442, TNRC6C-AS1, MRPL47, ATG16L2, SSR1, ENSG00000274272, LSG1, AMMECR1L, ANKRD34B, SLC5A9, FAM111B, ARHGEF17, DNAJB6, VOPP1, RAB11FIP5, NLK, APOBEC3C, NPRL2, ZWILCH, ADPRS, CERS5,
SLC27A3, BRAP, HDAC1, UTP20, KARS1, ENSG00000223935, THBS2, ENSG00000276210, AMDHD2, TUBG1, ZNF333, ZSWIM5, CRYBG1, ENSG00000250299, TANK, RAB17-DT, CDCA7, H3C8, MRPL19, LMNA, MRPL15, ENSG00000278922, RAD54B, MED10, SLC12A2-DT,
FAM181A-AS1, MIOS, KDM4A, MIR760, NARF-AS2, PLCH1, BRWD1, GAS2L1, LAMA1, TMEM144, SELENOK, TP53I3, CYP2U1-AS1, PTPRH, CIDEC, NPDC1, LINC02519, HIF1A-AS3, CUL4A, KLRG1, RFC1, SPX, ERN1, RIBC2, ADAMTS9,
ZNF701, MAPK3, NIFK-AS1, NDUFB11, TTBK1, UNC13B, MED4, NCBP2, CIMAP3, ZNF585A, NABP1, UBR1, ENSG00000216906, ODR4, ITGAV, RNF19B, INCA1, TNFRSF1B, WDR12, EPC1, PTGES3L, TNFSF13B, PTMA, SETD2, RPS18,
GPR137C, C5orf63, NBR1, ENSG00000272459, ESAM-AS1, ZMIZ1, PPP1CC, ENSG00000230415, GNAZ, CSNK1G3, BLTP3B-DT, XIAP, SLC4A11, RAB43, GPI, MBL1P, COX10-DT, ENSG00000261220, ENSG00000283580, AL137798.1, MPHOSPH9, USE1, STAM2, SSU72-AS1, KHDRBS3,
AADAT, YOD1, RBM24, UBL3, SMARCAD1-DT, RAPGEF5, NPM1, ENSG00000230955, CAPN10-DT, LEP, ENSG00000267629, MTUS1-DT, ZNF316, GSTO2, CDCA5, C1orf50, LRRC8C-DT, LRRFIP1, PITPNA, GPR160, PTEN, SMAD2, IL4R, MLXIPL, AL161756.1,
ZNF746, RPL36, IFT70A, CITED4, MIR5087, CENPQ, PCNX4-DT, GMPS, FOXJ2, VANGL1, FAM89A, PXDC1, MSH6, ABHD13, ADD3, EFCAB7, TAF10, HHEX, VPS45, COX19, ENSG00000176882, DMKN, AC110769.1, FOSB, ETV1,
ERVK3-1, KLK4, TRARG1, MPPE1, ABCF2, OAT, TKTL2, FBXW4, TRIAP1, CSRNP1, NUCLEOLIN, ENSG00000257221, UVRAG, HARS1, RPS7, ELOVL7, AP001160.3, SNORD33, RAD51C, DROSHA, UBE2L3, ENSG00000254489, SMG1P5, THOC7, BICRA-AS2,
NUP153, VEZT, SCYL1, SLC41A3, GSS, ENSG00000269590, AQP5, AL117190.2, CLK1, POLR3C, ENSG00000257830, KIZ, GLRX2, CIPC, GDPD5, LIN54, CSRP2, PBRM1, SLC7A1, MIR4655, IGF2R, AC073263.2, SLC31A2, LGALSL, BCKDHA,
GARS1, AC009309.1, APOO, BTF3, IFIH1, CCNP, ALG12, HNRNPUL2, AC068594.1, LOC730098, KANSL1, FAM110A, EIF3B, MAHAC, TOMM7, ANO10, LIN37, RBPMS, C2, PDGFC, CFL1P1, MFSD8, ZNF592, TPP1, SLC26A6,
FBXO7, HOXA1, MIR301B, IKBKB-DT, EPAS1, HS3ST3B1, EFNA3, MRPS12, ENSG00000255663, LOC105369147, FOXL2NB, AC104564.2, ENSG00000279140, CYB5B, TSTD3, ENSG00000264920, PSMD7-DT, PIGB, TINF2, ASNS, PATL1-DT, CPEB2, QKI, P3H1, FAM174C,
STMN1, SNRPB, EPHB4, TNFAIP3, ZNF304, MIR4674, MFF-DT, DDX42, TSPOAP1-AS1, PRORP, STMN3, AC128709.1, ENSG00000280560, WDR48, NUFIP2, KIAA1958, LINC01460, KIAA1191, ARPC5, LINC02971, ZSCAN20, PLXND1, BAG1, CRISPLD1, ELOB,
MOV10, LRRK1, KCNIP2-AS1, MINPP1, AC079313.2, ATP1A1, SUPV3L1, CAMK2N1, C1RL, RIN1, STOX1, ZBED1, ZNF143-AS1, MRPL2, DCP1B, COPG1, DNAL1, AP001619.1, POM121, DYNLT4, FLYWCH1-AS1, FKBP8, KLLN, SRP72, PHF3,
PHACTR2, PTGES2-DT, TBC1D14, NIPAL2, ZDHHC2, TIGD7, RHBDD2, SZRD1, ENSG00000180385, TOR4A, ENSG00000231961, SPC25, LINC02168, CRIP1, TGDS, GPC1, MTG1, ENSG00000277511, FBXO2, AL139130.1, ALYREF, RBPMS-AS1, MAGEH1, MGAT1, ENSG00000251151,
DZIP1, ENSG00000258677, ENSG00000226747, AC105137.2, ACACA, RNASET2, ENKUR, ANKRD17, ENSG00000275945, UBTF, MRPS9, MKNK2, NCKIPSD, TFDP2, AL357314.1, CARS2, SOCS2, MNT, ZNF252P, SNORD86, DCUN1D3, ARSA, GOLPH3, TBC1D22B, PKP4,
TGFBR3L, USP6NL-AS1, TMEM39A, CD55, MTBP, NECTIN2, UBA52, BAIAP2, RC3H1-DT, PSMA7, SNRPA, CFAP69, MRPL22, VKORC1L1, SLC25A20, DDR1, UTP14A, SRD5A1, SELENOW, MIR4733, ABLIM1, NOPCHAP1, MBD1, SHISAL2A, ZFAND1,
TATDN3, NR1H2, PARP2, ACO2, POLH, ERBB3, TCF7L1, SFMBT1, LNCTAM34A, COG8, ATP6V0A1, DIS3L2, CTCF, WDR37, DDX54, MBLAC1, FAM131B-AS2, KCNQ1OT1, AP000781.1, ENSG00000214973, AC133919.2, CDC42BPA, RNF186, ENSG00000235238, ANKS1A,
B4GAT1-DT, ABCA11P, FRS3, MOK, EHMT2, CRYZL2P-SEC16B, AL139384.2, PHF10, ZNF516, DNAJC16, DCXR-DT, ITGA7, CADM1, LOC101927259, ZFP37, ELOA-AS1, ADORA2B, CD276, NUF2, AL390718.1, NUP93, SYT8, ENSG00000280671, ENSG00000269110, NARS1,
MRPS34, ZBED4, AC119427.1, SELENON, STRN, SPAG7, INCENP, NMT1, TBC1D8, CLSTN3, MIR770, MARCHF7, PODXL, TEAD1, SNAPIN, CCDC170, LOC124902280, GCH1, SLC2A10, AVIL, ODAD2, UBXN6, DNAAF2, NRXN3, UBE2J2,
CENPF, B4GALNT4, ZNF25-DT, MRPL12, TYMS, PRRT3-AS1, GEMIN6, PCYOX1, AC018558.2, LRP2BP, RIMOC1, PTDSS2, PEG3, LINC01143, UBE2E3, FAM86GP, NDUFV3, AC010336.1, CMPK1, ENSG00000240050, NIBAN2, AL512380.2, CDIN1, MYLK, KBTBD3,
C1orf21-DT, CFAP210, PRPF40B, ATP6V1D, COA5, SEPTIN8, SLC25A39, ENSG00000203709, IFI30, EEF1A1, RANBP9, LRRC61, CFAP157, FZD3, GKAP1, B3GAT3, RUVBL2, ENSG00000272921, ZNF852, MIR548AL, SEC1P, ENSG00000267144, TTLL11, FAH, ITGB3BP,
AC245884.1, REV3L, FAM81A, ACVR2A, PALLD, AL117335.1, HS1BP3-IT1, MTOR, ASS1, RPLP0, ENSG00000230185, POGZ, CDHR5, LOC124906712, DPY19L3, DOHH, DAP3, REPIN1, BET1L, FUCA2, YTHDC2, ENSG00000237126, ABCA17P, ENSG00000120709, ERF,
S100P, RNF40, DGLUCY, DHX38, NAV3, HIBCH, MCM9, CNTN4, ACOT7, NKTR, VTI1A, KLHL21, DYRK3-AS1, ENSG00000254732, AL136301.1, CAV2-DT, CEP83, ENSG00000260657, ENSG00000283352, TNFSF14, CBLL1-AS1, ENSG00000278822, ENSG00000267299, ANKRD37, SNORA50C,
IFT27, ABCD4, ENSG00000256514, MAGOH-DT, NBEA, CGB7, SDHAF1, ENSG00000249846, MTO1, POLE3, FADS1, CLN8, ENSG00000258017, CAPZA1, RBIS, SATB2, AGMAT, GATA5, ADSS2, HDAC11-AS1, DNAJA1, ENSG00000224157, HMGB1, AL133551.1, RAMP2-AS1,
TRCR1, MTCO3P12, PLEKHA4, GEM, STAM-DT, RBBP4, PSME3IP1, ENSG00000261071, PRPF8, FBXO28, SET, DUX4L37, LOX, MCC, FAM230J, RBCK1, MAPK8IP2, KALRN, EVA1B, RNVU1-27, ENSG00000206417, DHRS2, CNOT1, RAD9B, ENSG00000279322,
SSTR3, AL353732.1, GNAI2, CFAP68, PTOV1, PKMYT1, NFIB, ZNF827, RAB4B, ILDR1, FAM86DP, RPL7, MUC12, AL592146.1, MCMDC2, CCDC110, PCCA, FBN3, AC090607.5, CELF3, C2orf78, RHEBL1, GSPT1, HNF4A-AS1, MED11,
SEMA4B, PINK1, ZNF627, HOOK1, PCGF1, RARRES2, KRTCAP2, ZKSCAN2-DT, TMEM254, GSK3A, ZKSCAN1, CARD8, ZNF565, ADPRHL1, PRSS12, GDAP2, SLC17A9, LRRC73, MAGIX, EBPL, CAPN15, HMGN5, SMAD3, OTUB2, SERPINA1,
PCDH15, TMEM114, LOC105371240, MKS1, OTUD1, NFAT5, DNAAF4-CCPG1, LAIR1, DAZAP2, ZFYVE16, AKAP17A, EIF2B2, CBFB, ENSG00000214347, BHLHA15, KRABD5, FZD6, ATP8A1, NUTM2A-AS1, ENSG00000231441, GGT1, ENSG00000204060, NCOR1, RPL7A, SLC8B1,
NPHP3-AS1, NOLC1, POLR2G, KANSL3, MICALL1, MIR4665, ZNRD2, COPS2, FKTN, AL049796.1, ACAP2, TDRD10, ENSG00000229511, OS9, APOBEC3D, RASSF4, PPP1R18, HOMER1, LYPD6, PLXNB3, PBX1, ACTR6, XBP1, LPIN3, RPSAP31,
ENSG00000225675, ITIH3, POGLUT2, TMEM167A, FAM120B, AC051619.8, ENSG00000282199, WDR18, PLIN3, Z93930.2, SLC35D1, PTPN14, LMO7-AS1, L2HGDH, SAMD13, SLC17A3, ZNF341-AS1, FGF20, SUGT1P1, INTS7, PHF7, MYSM1, SLC12A8, TSR2, PCF11,
ATP5MG, MAN1B1-DT, SNORD25, SNHG16, ECH1, ZNF75A, ENSG00000234688, SNORD58A, PLEKHG4, RECQL, SCN4B, PNPO, BCAM, POLD4, TMEM64, SAFB2, KCTD13, CD46, RHBDD3, RAN, AURKAIP1, LOC105371062, LTA4H, LINC01144, USP32,
ENSG00000227036, COQ10A, GIPC2, SERPINF2, RN7SKP54, RNF31, ALDH4A1, PARP9, ENSG00000226900, PARP10, PFDN4, PROSER3, ENSG00000260233, USP38, VHL, ZFP14, CCER1, MBOAT2, RPL23AP5, PDXP-DT, NFKBIB, LOC124904917, POLR1E, AC139887.3, ABCG2,
EIF4B, GZF1, AMD1, SPTBN4, DZANK1, MAX, PBX4, CDK3, MYRIP, CIB1, MARCKSL1, MANF, ENSG00000250282, FADS2, VAX2, TUBB1, DTX3L, ARL6IP6, RAMP2, AL358613.2, ENSG00000233347, AHI1, MRPL52, AC068205.1, ARID4A,
PACRGL, BMS1, AL365436.2, CCP110, DAG1, DHX57, ARAF, ENSG00000259738, ENSG00000250634, PEX6, ENSG00000227195, CYP2E1, ADHFE1, TNIK, WDFY3, MIMS2, ENDOG, AL031665.2, VAV1, FBXW11, PDHB, SLC27A2, HMGN3-AS1, PAQR4, CIMIP2B,
CRCP, SMARCA2, CASD1, METTL21A, ADPRH, SMG5, ATAD2B, AC009097.2, ARHGAP33, LARGE1, PNKD, KAT2A, PGLS-DT, MRPL30, CLDN12, ERO1A, MIR137HG, LOC124903667, MGST3, METAP2, SEC61G-DT, TTLL12, TOMM34, VRK1, GARIN5A,
CLUL1, ENSG00000260584, LRCH4, CHRNA7, TMEM87B, ENSG00000235079, SLC47A1, CUL9, RNU4-1, EVC, PNMT, DDX1, ENSG00000238164, EEA1, STRIP2, ENSG00000258465, TLX2, CFAP298-TCP10L, TMEM72-AS1, TNNT1, TRIM38, KDELR3, MRPL35, PPP4R3B-DT, PTPN11,
ZBTB24, PGLS, AP1AR, RABGEF1, ENSG00000273084, H2AC17, USP2, ATPSCKMT, RNF168, ERICH1, EIF1B, LIG4, INO80E, ATXN2-AS, AC008686.1, ZCRB1, CCDC71L, OVGP1, AC104640.1, RPL9, PLTP, XYLT2, ENSG00000182057, DSE, APBB2,
GAPDH, WRAP53, TMUB1, BRD10, MIR26B, ARL6IP1, UPP2, HNRNPC, MKKS, DAND5, CACNG2, PRTFDC1, AL645939.4, ENSG00000251161, FNBP1, ELOA, HSF4, MISO1, CA4, BMPR1A, NELFA, MYCBP, ENSG00000228525, LOC124903372, FGD6,
MYL12-AS1, CHMP3, C20orf203, NUP210, ZNF16, AL162311.3, DAGLB, ENSG00000272933, FHIP1A, APLP2, ENSG00000203546, ZNF560, CELF6, MREG, TARBP1, TPPP, WRAP73, RNU6ATAC, ACD, SMYD5, WFDC3, PYCARD, ANKRD36, ENSG00000224277, CHD4,
PCMTD1, SAMM50, AKR7A2, PELP1, AL121894.2, HCG18, JPX, PTDSS1, LINC01902, AC026202.2, CNOT12, MAP4K4, COL18A1-AS1, TTC28, OST4, GALNT4, HSPBAP1, ARHGAP5, PWP1, GMIP, LRRC1, HNRNPF, PSPH, NDUFB5, UIMC1,
FKBP1A, WASHC4, COX7C, AC104129.1, TTC9C, SCAMP5, RAB3IL1, HECTD2, AL359711.2, RRAGA, AGAP3, PTGER3, LINC01970, ALDH9A1, TRIB1, HYCC1, ENSG00000198948, IL10RB, TMEM35B, FKTN-AS1, AP000894.4, SGO2, PLA2G4C, THUMPD3, RFX6,
CCDC102A, CYP2J2, VRTN, DOCK1, SYT6, MTMR8, S1PR5, ENSG00000271741, USP3, ZNF211, ENSG00000231113, ABCB6, EXOSC1, RBM4B, ZSWIM6, ABHD14A-ACY1, MOCOS, BCAS4, IPO9-AS1, AC025287.2, ENSG00000230535, ENSG00000260101, PAM16, NANS, CAMTA1,
ENSG00000279369, CENPM, PDRG1, LDLR, LDLRAD3, MATN4, FDXR, DDN, FHIP1A-DT, ENSG00000268230, PILRB, SLC19A1, NR4A2, TNPO2, RPL26, PSMC3IP, BLTP3B, RBMXL1, CLPS, ISLR2, SCARNA2, PDCD11, AL356309.1, PDAP1, APP,
HCN3, PRKCSH, RAB23, CCDC144CP, TPRG1L, RNF169, NINJ1, RUNX2, IGF2BP3, DTNA, ADAP1, ENSG00000175170, STK38L, ENSG00000256594, PTRHD1, SEC14L1, JAK3, NIFKP3, ENSG00000218213, AL022313.2, ENSG00000272662, FGFR1, PARD6G, RAB7A, MTMR14,
SENP7, ANO8, ZNF300, LOC100996660, STK4-DT, SPATA2L, GDAP1, LINC01191, TRIM3, TTC5, OBSCN, MARCHF6-DT, HSPA4L, LINC01780, ENSG00000228323, AP1B1, LPIN1, MOCS1, SNRPA1-DT, ZNF697, SCG3, ELOC, FAM114A2, MMP24OS, ING5,
IL17RA, TWF1, AC084125.4, MAPRE2, STARD7, MEIS2, RAG1, AL445490.1, ENSG00000226243, SETD5, USHBP1, RMDN3, ABHD14A, PLEKHA8, JMJD7, LAS1L, MDC1, ENSG00000237580, MRPL4, NR2C1, TESK1, ALDH3A2, RNA5SP493, ENSG00000064489, LMBR1,
TSC22D4, ENSG00000279753, BEND3, E2F3, ELF5, DYNLT2, UBXN4, LINC02609, MRRF, TGFBI, TRIM59-IFT80, TMEM63B, MAMDC4, WDR54, LUC7L2, KIF18B, ANKRD12, DAW1, SMYD2, CPNE8, ENSG00000259060, ENSG00000283635, CHURC1, TINAGL1, ENSG00000279243,
ZNF543, RPL10L, MIMS1, WDR74, ZZEF1, GLYR1, IMP4, MGST1, TM7SF2, ENSG00000272081, OR7E35P, ENSG00000283151, FRMPD2, PGM2L1, ENSG00000279212, ENSG00000279152, PRRT2, EPS8L1, TTLL6, PPFIBP2, NCOA5LP, AL390294.1, ENSG00000259251, POLR3G, MCTS2,
SMIM29, ENSG00000267598, KCMF1, XRCC3, RNU6-826P, AC009955.2, BORA, TEX14, RAB27A, CAMK2G, ENSG00000233547, SRL, RPUSD3, CDC6, XTBD1, AC084082.1, SGMS2, SMARCD2, VILL, SLC18A3, PEX10, FLNA, TMPO-AS1, SRRM5, MIR135B,
CDKN2C, FMC1-LUC7L2, RPRM, RUFY4, FAM21EP, ZNF813, SAP30L, ABLIM3, SRGAP3, ABCC3, VLDLR, GDI1, GALT, GRTP1-AS1, TPGS2, PPFIA3, ENSG00000260992, NQO2-AS1, DDRGK1, ENSG00000196295, PLXDC1, PIR, RMC1, ZBTB35, ILKAP,
AQP5-AS1, F10, AP3D1, ARL6, DNAJB4, LOC124903567, ARHGAP42-AS1, WBP11, ATF7, AC132217.1, ENTPD4, ACOT8, VTN, ZNF518A, RGS19, TM4SF5, RAD52, ZNF596, LOC100507250, STX18-AS1, TRIM13, OCLN, FAM20A, FDX1, BDH1,
WASF3, TUBB4B, SLC9A1, GNPAT, ZNF528-AS1, AC090826.2, RGS5, ZMPSTE24, STIMATE-MUSTN1, ENSG00000149557, CCDC86, ENSG00000259100, CALM3, AFTPH, RND2, NEMP1, RBM14, SEC61A1, GCK, AC120024.1, NAGK, SLC22A4, POLA1, ENSG00000268266, DPH6,
NFATC2, NIP7, CNST, ILF3-DT, STK17A, NCOA2, SLC6A14, ZFYVE26, LRRC36, NEDD1, MIR3190, TMEM41A, MARK2, INHA, FZD9, KRABD2, TMCC1, ZNF30, FAM193B, PDCL, TSPO, HCK, DIPK2A, PITHD1, PRELID3A,
AC069148.1, TERB1, PRDM9, NSUN4, KATNA1, CTPS1, DET1, AL512274.1, SLC33A2, DPM2, TMEM86B, LLGL1, ANKEF1, GNAT2, ALDH6A1, RAB40B, EYA3, IRF3, USP39, SMAD3-AS1, SHMT2, SC5D, ATP6AP1-DT, HNF1B, CENPU,
LOXL4, AC068389.2, CRKL, DXO, SCCPDH, LOC124900329, AL356441.1, TEX54, CHFR, FGF11, LYSET, DOCK8, COMMD10, CDK18, PSEN2, C1orf167, ATG9A, ABCC8, SECISBP2L, PLOD1, CIP2A, SLC25A6, AL691403.2, PSMD14-DT, TJAP1,
COQ8B, HM13-IT1, ENSG00000272170, CFL1, ZFP2, DR1, ENSG00000260874, CENPP, ENSG00000230910, GLTC1, APBA1, ALG5, GGH, OTOP2, ENSG00000242073, ZHX1, SERHL, ZFP91, PCYT2, PCOLCE, DDX31, RAD51AP1, LINC02569, CDC42BPB, ENSG00000185168,
ENSG00000273654, AC104472.1, ALKBH8, LOC122526780, EXOSC2, HOXB8, DLX2-DT, LPCAT3, TUBB3, LRGUK, CCAR1, ENSG00000275674, UBE2G1, SMIM12, PRPSAP2, ANAPC11, ALG2, MVP, IQCN, CLNS1A, CCNT2, ENSG00000236519, SLC10A7, SERPINB6, ENSG00000272888,
E2F4, SCARNA17, GPD2, HEMK1, AC004233.3, PAPOLA, AC100835.1, UBL5, STAG3, HAGLR, ABHD10, TAT-AS1, ENSG00000260526, ATP6V1H, FAM78B, ENSG00000235354, BMS1P4-AGAP5, ENSG00000229291, DYRK4, DRAM2, ATXN1L, AP1G2, ENSG00000280152, ARNT, TMED2,
UNC93B1, HECW2, AQR, HMGCL, ZNRF2, SPCS3, PRCP, LINC01271, DENND4B, LOC100505942, LINC02963, NFKB1, TMEM106C, CEP57, DMPK, H3C12, ZNF615, MEPCE, ZNF91, ENSG00000276569, RASSF3, HSPA4, RN7SL176P, ENSG00000133961, WDR81,
AC134043.2, STK25, ZDHHC19, H3C7, COP1, TEAD4, AL121987.1, SOD2, GTF3C1, STRADB, NFIL3, GP1BB, ENSG00000259467, ADNP, KMT2A, TMEM179B, STARD9, CIMAP1B, ZNF419, PTGR2, MPV17L2, FLVCR1-DT, TAF9, SLC39A10, ENSG00000263307,
ENSG00000246323, ENSG00000260498, VAT1, ATG4C, SLC17A5, ITGA9-AS1, CD24, TRMT61A, CPNE1, NEMP2, NDUFAF6, RPL23AP8, GRIA2, LYRM1, ENSG00000234535, ZNF792, HOXB5, HSD17B7P2, SRPRB, NLGN2, AL512598.1, ENSG00000282995, CDC37L1-DT, TUBA4A, PROSER1,
ITM2C, DTX3, TBX1, MED19, PARP1, ZNF346, ELL2, POP4, TRIM46, ENSG00000278217, RFNG, HSPBP1, SBK3, FCHO2, SPTBN1, ENSG00000268133, RLIG1, DLGAP4, NUCB2, NBEAL2, LINC00612, CCDC47, ZSCAN16, TRAF3IP2, ENSG00000226644,
RC3H2, TTC13, HIGD1A, SHOC1, CSF1R, MTREX, ENSG00000272679, PIGT, TGIF2-RAB5IF, PPM1B, ZNF45, KAT8, SMG1P7, ENSG00000236200, MMEL1, PDCL2, AC022509.4, FAM20C, HCG9, RNF182, VPS13C, PROX1-AS1, CHMP1B, NAPRT, FEM1A,
GNA11, LOC101927993, NELFE, C1QTNF5, C5orf34, C15orf61, NBPF25P, AL008636.1, U2SURP-AS1, SKIC8, IDH3B, OSTF1, PRR4, PWWP3A, SIX4, GATC, CD9, DUOX2, TNS3, PFKFB3-AS1, AGGF1, TSHZ1, BUD23, TRIB2, CTTN,
VSIG10, AC018761.2, ZNF219, TRIM41, SPATA4, DPY19L2P1, AC138811.1, MIR5591, MIR1290, MON2, ELP6, TM7SF3, DPCD, MAP3K14, RBM7, ADAP2, SLC9B2, EZR, CRYZL2P, PSD2, PDCD1, PLCB4, BTBD10, DNALI1, TKT,
AC020910.5, AMFR, CBR4, IRGQ, MIX23, ENSG00000263096, AC024575.1, USP22, NOP56, LIMS1, ACSM5, RACK1, ENSG00000213888, LOC124900380, HMOX1, TAF7, ANAPC4, ATG5, BCL2L13, CASC2, IBA57, RAB1B, ENSG00000272969, SMARCD3, DLEU2,
ENSG00000119812, PRKD3-DT, ZFY, CLUHP3, TRIM24, IL17RE, MLPH, DNAJA2, CCN2, HIRA, PSMB9, WDR45B, ZNF691-DT, AC245140.2, NXPH4, RGS12, ANAPC5, DNPEP-AS1, KMT2E, EIF4EBP2, ENSG00000232202, ARV1, CRABP2, GAD1, SCP2,
MYDGF, ZNF529-AS1, TPR, RPL7P6, ATF7IP2, IL12B, ZNF572, TFAP4, ZNF23, LRG1, HS1BP3, R3HDM2, MDM4, G3BP1, ENSG00000249996, FAM120A, ZNF451, TLE1, CCNYL7, BRD2, PRKCQ, SART3, LURAP1, MROH8, CYP26B1,
RAD50, TMEM205, ENSG00000237557, PPP1R3C, SLU7, SPRED3, COPS3, CTDSPL, UQCR10, CORO6, FASTK, AMN1, APOLD1, DNAH14, SEPTIN10, IMPA2, RHBDF2, TMEM68, CUL2, WBP4, ATM, NRG4, AC110285.2, LOC105371789, KAT6A,
ICAM1, PRRG2, GNAQ, ENSG00000279253, NBN, RHOF, PFKFB4, LINC01287, APTR, RPL6, ENSG00000257767, SLC38A10, CTNND1, RNU2-2, TRAPPC12, SLC43A1, MIR4536-1, ENSG00000280233, ENSG00000279119, ELP1, RPL34, TULP4, RINL, RNF227, KRT8P33,
KCTD1, C2CD2L, SRP68, RTN4IP1, ENSG00000256028, GOLGA8B, ATP2B1, RPS15AP11, RAB11B, DMAC2L, RAB14, PIGQ, ZKSCAN3, ANKH, MIR4505, AHCY, IGFBP6, GAS2L3, HOXC5, LRPAP1, ATF3, KHSRP, AL158211.3, MRPL39, ENSG00000214330,
CWC15, TMCC2, ZNF563, SSR2, RNF19A, CCDC106, LUC7L, SUSD1, RALGAPA2, MRFAP1L2, RPS15, GRPEL2, TRIM59, RPL23A, ENSG00000279257, SHCBP1, LINC00939, ATP8B2, VCPKMT, ETFBKMT, PRADC1, PTPN1, SMC1B, ZMIZ1-AS1, PUS3,
AC114803.1, ACTR3C, HTRA2, TIGD6, ENSG00000186184, ENSG00000246263, ZBTB49, RNASE11, RBP4, RN7SL521P, ZNF655, ZNHIT3, SETBP1-DT, RPL35A, C18orf54, ETFA, LZTS2, RAB5IF, RANBP6, ERBB4, ENSG00000260341, NFE2L2, ACSS1, FAM135A, ATP6AP2,
SCAANT1, MAP7D2, AAGAB, PLSCR2, GSDME, ARRDC3, MAB21L4, CIITA, OGA, ANXA3, GLB1L, MIR34AHG, FGFR4, AL133396.2, SBNO2, MINDY2, UQCRQ, PAX9, EMID1, LRRC8A, WDR70, SPTA1, EMSY-DT, MIR1470, PARLP2,
HOOK3, MSLN, RUMY1, NDUFB4P6, TULP3, TMEM139, RPS5, ERBIN, CTSD, UTP3, C11orf71, TMEM97P1, SRP9, RPAP1, LUC7L3, SLAIN2, DPP7, AL139412.1, TTF1, HPCAL1, LMF1, AAK1, ZMAT1, BRD9, MAPT,
FLII, RGS2, CRELD1, ENSG00000250309, SLC12A7, CCNK, HLCS, NFE2L1, VPS41, AP2A2, BAIAP2-DT, H3-3A, TSLIG3C, MAD2L1, CEP85L, AC090527.3, BOD1L1, DEF6, H4C16, DCAF17, ENSG00000182621, PROM2, CYP4F11, MAEA, CLOCK,
CLPX, ENSG00000274798, CTNNA1, RNF24, IFT25, UBE2Q2, RPF2, EIF3J, AC087289.2, STYK1, SNORA17A, ZBED6, ZEB1, MIR4512, SNORD15A, CORO2A, NXN, MIR638, DAZAP1, PPT1, MIR4479, DCHS2, GSTK1, H2AC12, ATP6V1G2,
ENSG00000259687, RAB3D, ELAPOR1, RPL21, LEPR, DCTN6, TTC28-AS1, PMS2CL, ENSG00000260093, ENSG00000270982, CDC20-DT, FLVCR2, KCNH4, PCBP2, METTL9, ESF1, VMAC, MNS1, AFF1, CEP95, CXorf58, ZBED5-AS1, WASF1, ABCC9, IFT74,
BLOC1S5-TXNDC5, OGFOD1, FASN, UMPS, OPA1, FBXO17, C1orf210, ENSG00000258982, ENSG00000279576, IFT140, ZNF582-DT, GPATCH2L, SNAI3-AS1, COMMD8, ZMYND8, CALM2, AP000936.1, AHR, MASTL, MRTFA, HINT1, SRA1, FRY, RNU6-514P, CYP2S1,
KCTD14, DAAM2, UQCRC2, SLC38A9, RSAD1, FIGN, INPP5F, USP10, ZDHHC16, MDH2, XAB2, MORC2, AC015912.3, PRSS36, MPDZ, MRPS28, ENSG00000260688, CBX2, UBIAD1, DCLRE1C, CEPT1, LNCMB1, CYP4F3, CCL16, WDPCP,
NPAS2, TCEAL4, RASL10B, TMEM268, STX7, LRRC42, ZSCAN16-AS1, PIGP, GSKIP, NUDT1, ENSG00000223635, BSN, PSMD7, AGAP1, GOLGA3, SDHAP4, CIBAR1-DT, DENND1A, LYAR, CENPH, BBS4, C21orf58, COLGALT1, SMC6, FAM187A,
LINC00620, DTD2, FBXO30, ENSG00000226803, HNRNPM, CNIH2, LINC02210-CRHR1, H2BC17, ALAD, ENSG00000158747, SARAF, TEPSIN, NSMCE4A, NSA2, NKAIN3, PMEL, MMP17, TM9SF1, MOB4, LINC01484, NDUFS6, COG3, UBC, LOC730668, POLR3F,
YWHAH, ZC3H12D, AC048341.2, NKAPD1, AP001437.1, BX323046.1, AIDA, CYB5R1, APPL2, KAZALD1, ZNF578, ENSG00000267699, NHLRC3, PEX1, TFEB, FYRD1, AF129075.1, GAL3ST3, IQCB1, GPRC5C, SNTG2, BTBD7, TSPAN15, TTC33, SLC27A1,
PLEKHG2, PDYN-AS1, SLC4A8, STX3, SLC40A1, LINC01558, ENSG00000269303, SH3RF2, ZNF699, TLR5, ENSG00000261459, VAV2, SACK1E, DDIT4-AS1, HACD1, TWF2-DT, GABRG2, MMD, LINC02709, HNF4G, PLCG1, TJP3, VPS11, AURKB, MCF2L2,
PTCD2, LINC00471, SMAP1, CIMIP2C, CLPP, TUFM, NCOA1, TMEM138, ITPR1-DT, DUBR, NCOA4, TAF3, KIF27, CGGBP1, ENSG00000272410, OTUB1, DYNC1LI1, BBS5, SLC35E1, YAF2, SRSF1, APOA5, PRM3, ZDHHC20, ROCK1,
RTBDN-AS1, AMT, NPEPPS, EFHB, TTF2, TNIP2, ENSG00000158169, TIMP2, RLBP1, ENSG00000235021, BNIP2, WHR1, SLF1, YBX1P7, NDUFA6, ENSG00000226465, C1orf21, FAABTP, RSRC2, COX5A, RABL6, LMCD1, CFAP276, UBE2R2, GSEC,
ASB9, BPGM, PTGES3, CCDC78, RNF103-CHMP3, TIGD2, ENSG00000275929, LMNTD2-AS1, SMPD1, MOSPD1, HSPA5, ENSG00000267360, FAM174A-DT, SLC25A36, LINC02757, PYCR1, ZNF674, HTT-AS, LINC02980, ENTPD7, ENSG00000268758, RAB3GAP2, AC099524.1, AC092807.2, ENSG00000244255,
IZUMO2, EMBP1, AL360012.1, VARS1, NAF1, FAM222A, MCUB, DANCR, ZNF160, LONP2, PRR35, ENSG00000269095, ENSG00000197943, RPL22, HTR7, SYCP3, ENSG00000267852, RAI1, TXN2, MIR548AS, AMMECR1, ADAMTS3, MIR210, C20orf204, ERCC6L2,
MLF2, SESN1, TOP2B, PINX1, RPL18, ENSG00000230021, H3-3B, FAM110C, PFDN1, CDK6, DPH1, RNF122, MAPK13, SAXO6, ST6GAL1, NCAPG, AC003092.1, ENSG00000227755, DISP2, FYCO1, ZNF324B, STKLD1, PROCR, TNRC6C, CNTNAP2
